thrombocytopenia-absent radius syndrome
Homo sapiens, Harmonizome dataset DISEASES Curated Gene-Disease Association Evidence Scores

OMIM mapping confirmed by DO. [LS]. (Human Disease Ontology, DOID_14699)

Set type: disease
Association: gene-disease associations by integrating evidence from manual literature curation
Measurement: association by literature curation

Genes (10):
- RBM8A (RNA binding motif protein 8A)
- CHD1L (chromodomain helicase DNA binding protein 1 like)
- GPHRB (golgi pH regulator B)
- GJA8 (gap junction protein alpha 8)
- ACP6 (acid phosphatase 6, lysophosphatidic)
- FMO5 (flavin containing dimethylaniline monoxygenase 5)
- GJA5 (gap junction protein alpha 5)
- HYDIN (HYDIN axonemal central pair apparatus protein)
- BCL9 (BCL9 transcription coactivator)
- PRKAB2 (protein kinase AMP-activated non-catalytic subunit beta 2)
